GO term: regulation of response to oxidative stress
Species: Drosophila melanogaster
Database: Gene Ontology annotations
Description: Any process that modulates the frequency, rate or extent of response to oxidative stress.
Identifier: GO:1902882
Parent terms: is a regulation of response to stress
Regulates: regulates response to oxidative stress
Child terms with annotated genes: regulation of cellular response to oxidative stress (5); regulation of response to reactive oxygen species (2); negative regulation of response to oxidative stress (2); positive regulation of response to oxidative stress (2)
Aspect: biological process
Evidence codes: IMP mutant phenotype

Genes annotated directly (1):
- p38c (p38c MAP kinase): involved in, IMP PMID:25254641

Further genes annotated to more specific terms (8):
park Sesn p38b Trap1 Egm Vdup1 p38a iPLA2-VIA
